Organism: Homo sapiens
Source: Enrichr library PhenGenI Association 2021
Set type: genes mapped to variants associated with a trait
Resource: https://www.ncbi.nlm.nih.gov/gap/phegeni

Genes (69):
ADAMTSL1, APH1B, ASNSP3, ATP5F1CP1, BICC1, BLOC1S1-RDH5, BMP3, CAMKMT, CDKN3, COL10A1, COL6A1, CPSF2, DLG2, DSCAML1, ERI1, FRMPD2, FXYD2, GJD2, GNB3, GPD2, GRIA4, HAT1, KCNMA1, KCNQ5, LAMA2,
LINC00862, LINC00989, LOC101927854, LRFN5, LRRC4C, METAP1D, MIR1233-2, MYO1D, MYO5B, NDUFA12P1, NFIA, NMNAT1P2, NT5DC1, NTM, OR7E94P, PCBP3, PDE11A, PGBD1, PGBD4P8, POLR2A, PRSS56, PTPN5, PUS7P1, PZP, RASGRF1,
RBFOX1, RDH5, RGR, RNA5SP267, RNA5SP63, RNU7-2P, RPL6P5, SHISA6, SIX3-AS1, TCF7L2, TFAP2B, THRB, TJP2, TMEM98, TNFSF12, TOX, TSPAN10, ZBTB38, ZMAT4

Set: Myopia
